Organism: Homo sapiens
Source: Enrichr library DGIdb Drug Targets 2024
Set type: protein targets of a drug or compound
Resource: https://dgidb.org/

Genes (9):
CYP2D6, CYP3A4, CYP3A5, HTR3A, HTR3B, HTR3D, HTR3E, NOS1AP, TP53

Set: GRANISETRON
